anthocyanin accumulation in tissues in response to UV light
Arabidopsis thaliana, Gene Ontology annotations

The aggregation of the pigment anthocyanin in a particular location in a tissue, occurring in response to a UV light stimulus.

Identifier: GO:0043481
Parent terms: is a pigment accumulation in tissues in response to UV light
Aspect: biological process
Evidence codes: IEA electronic annotation; IMP mutant phenotype

Genes annotated directly (6):
- ABCB1 (ATP binding cassette subfamily B1): acts upstream of or within, IMP PMID:15908594 | involved in, IEA
- ABCB13 (P-glycoprotein 13): involved in, IEA
- ABCB19 (ATP binding cassette subfamily B19): acts upstream of or within, IMP PMID:15908594 | involved in, IEA
- ACLA-1 (ATP-citrate lyase A-1): acts upstream of or within, IMP PMID:15608338
- ANL2 (Homeobox-leucine zipper family protein / lipid-binding START domain-containing protein): acts upstream of or within, IMP PMID:10402424
- HUA2 (Tudor/PWWP/MBT domain-containing protein): involved in, IMP PMID:25425527
